# striated muscle tissue development

Organism: Sus scrofa
Source: Gene Ontology annotations
Aspect: biological process
Evidence codes: IBA biological aspect of ancestor; IEA electronic annotation

The process whose specific outcome is the progression of a striated muscle over time, from its formation to the mature structure. Striated muscle contain fibers that are divided by transverse bands into striations, and cardiac and skeletal muscle are types of striated muscle. Skeletal muscle myoblasts fuse to form myotubes and eventually multinucleated muscle fibers. The fusion of cardiac cells is very rare and can only form binucleate cells.

Genes annotated directly (2):
- POPDC1 (popeye domain cAMP effector 1): involved in, IEA
- PGM5 (phosphoglucomutase 5): involved in, IBA

Further genes annotated to more specific terms (104):
TGFB2 TBX5 MSC MYF6 MYORG SHOX2 MYL3 EDNRA PRICKLE1 DSP SVIL COL6A1 SMAD4 BMP10 SMAD7 MYOZ1 BMP2 SIK1 GATA6 CNTNAP1 MYF5 MYLK2 HAND1 TNNT2 MYLK3
DLL4 CHRNA1 PPP3CB TBX18 VRK3 TGFBR1 VPS54 MEGF10 FRMD4B NDUFV2 MAML1 BMP7 LRRC10 TGFB1 MSTN RBP4 RYR1 PKP2 POU4F1 MYOCD GREM1 NEB SIX4 MYOD1 NEBL
DMD MYBPC3 ACTA1 MYOZ3 CCNT2 RHOA ALPK2 PDGFRB NRAP MYOG EGR2 NKX2-5 LRP2 SGCD MEF2C LEMD2 ZFPM1 FOXH1 DIPK2A FOXL2 ISL1 NOTCH1 ASB2 ALPK3 HEY2
SELENON PROX1 CHRND CFLAR CSRP3 TCF21 FOXP2 SGCZ MESP1 KDM6B KLHL41 ENG S1PR1 CAV2 PDGFRA TBX20 GATA5 DLL1 WNT3A TNNC1 MYL7 NKX2-6 MED1 SEMA3C IRX3
ZFPM2 NPHS1 TNNI3 KLHL40

Identifier: GO:0014706
Parent terms: is a muscle tissue development
Child terms with annotated genes: pulmonary myocardium development (1); skeletal muscle tissue development (40); cardiac muscle tissue development (66)
